Organism: Homo sapiens
Source: Harmonizome dataset Klijn et al., Nat. Biotechnol., 2015 Cell Line Gene Expression Profiles
Set type: cell line
Association: gene-cell line associations by differential expression of gene across cell lines
Measurement: gene expression by RNA-seq

High expression (1578):
BCAS2 PFDN4 RAET1K THOC7 RMND5B BOLA1 SNORA31 MREG NDUFB1 TCEAL4 GABPB1 NHP2 TMEM18 DBNDD1 MRPS23 VANGL1 LOC93622 CMC2 SKA2 SRP19 METTL6 TMEM223 TUBD1 ZNG1E IFT46
MRPL41 LYSET APRT FBXO22-AS1 FBXO22 MRFAP1L1 RPL36A RPL36AL TRAPPC2L RAD51C LCA5L PRMT6 SIVA1 RPS6KB1 BCAS3 TRIM37 DCLRE1B SIKE1 H2AC20 NIF3L1 NUP210L C11ORF48 WWOX TAMM41 ATP5MJ SNRNP25
EFCAB11 RNF25 PFDN5 SNRPA1 BRIP1 NDUFB10 ZDHHC12 ATP5F1E PPP3CA-DT HEATR6 NR2C2AP EMC3 PPIC POLR2J NUDT16L1 PPM1D NRAS TXN2 EMC9 MRPS11 URAHP VMP1 SCCPDH SEC11A SWI5
RAP2C TACO1 PRR13 GET1 PSMD6 TRIM33 N4BP3 METTL2A APPBP2 COA8 USP32 SLMO2-ATP5E EMC6 FLVCR2 PRELID3B PYM1 SNHG9 COA5 NEDD8 WDR73 EIF2B2 AP4B1-AS1 NEDD8-MDP1 HIPK1 VTI1B
SCAND2P ATP5MG FLYWCH2 BCYRN1 TNKS2-DT SURF2 TMEM150C AP4B1 POLR2G CSDE1 PSMA4 FSAF1 HSBP1 BNIP1 SLC25A24 SLIRP NCOA3 RAE1 LOC100506325 PSMD12 LEO1 IFT43 COX16 RNFT1 CINP
MDP1 RNF181 RPL41 SYNJ2BP-COX16 GNB2 ADCY5 ZFYVE21 PSMA5 MRPL22 NELFCD ISCA2 USP50 MAIP1 DCXR CMC1 NME3 NMD3 CSTF1 PARK7 TP53TG1 DPY30 EEIG2 UQCC2 OVCA2 C19orf53
PARD6B PCLAF DRC4 ELOF1 C1orf56 PSMB1 NRBP1 STRA13 ENDOG RAB22A SH3BGRL ZNF410 RNU7-1 EMC8 GATA3 NUTF2 ETFA TRMT112 PITPNA-AS1 KRABD5 ULBP3 H2BC5 RASD1 NDUFA13 UQCC4
SULF2 TSEN54 GSTZ1 HSCB DEF8 MXD3 BLOC1S4 CNPY2 SURF1 COPS9 SLC61A1 GNAS TCEAL3 BUD31 NDUFA1 EDF1 DHRS4 TAF11 COX14 COQ4 FDX2 ATP5MF-PTCD1 DNPEP RPL13 COX4I1
TTF2 DNAJC2 AKT1 ATP5MF DYNC2I2 ZNF688 IAH1 H2AC17 CHMP1A MRFAP1 NOP16 S100A13 GON7 NDUFS3 RPE MRTO4 AHSA1 LPAR2 SPATA2L SERHL2 TAF12 TMEM208 SPIN2A ECHS1 PPP4C
SNHG19 TRNT1 STYXL1 TXNL4B EPB41L5 MORF4L1 PTRH2 DND1 ATRAID H3C10 POLR3K NME1 LOC401052 UBE2V1 FBXL22 GINS2 AK7 PP2D1 PRRT3 COQ10B NPEPL1 CIDECP1 COX6C EEF1A2 PAM16
PSMC5 ANXA9 SNORD68 RTL8A TIMM29 RABIF SPPL2A MRPL55 TRUB2 TIMM23 COMMD10 BLOC1S2 ZNF480 EFCAB10 COQ6 MRPS21 TIMM9 ARG2 DERL2 MRPL58 ZNRF1 SFXN1 CTU2 NDUFC1 MRPS15
CHCHD1 NOL3 HMBS ZNF443 SMIM7 C14orf119 TIMM8A PEDS1-UBE2V1 PDZD11 ZNF75A NDUFV3 EAPP ILF3-DT CCDC57 PRADC1 TMEM205 TRIQK ERH DBI ZNF354A LOC113230 RTF2 RBMX2 ALKBH4 COMMD1
RMND1 ATP5ME NME2 METTL1 ERG28 STARD10 MIR1307 SMG8 BCAS4 ATP5PB RFXANK COX8A SAR1B MIR3198-2 FAU ACYP2 SLC25A43 SNORA72 NKRF C15orf40 DCPH1 PAXX MPDU1 NTMT1 BRK1
MPG SMARCD2 SIDT1 ALG1L1P MED11 SUPT4H1 ABHD1 TMEM183BP ZNF485 SNHG10 PBDC1 SCNM1 KLHDC4 RPL32 H2BC6 SRA1 CENPP SKIC8 CCDC192 PSMB5 LY6G5C GLRX2 GLA IPPK C6orf52
VAPB MED31 TMEM179B TMEM11 MRPL57 TLK2 GMPR2 AP4E1 CHRNA5 RAB3D H2AJ PKMYT1 TNFAIP8L2-SCNM1 MED6 AURKA RPAIN SEC22B CENPN NDUFA2 SNRPE RNF7 GYG1 ZMYM5 SYT12 TRAPPC1
CNIH4 ZNHIT1 ANKRD39 SPOUT1 SLC50A1 EIF4E2 ALG13 ZNF799 RUSC1 FAM86JP SLC25A5 MRPL1 LRR1 CLBA1 CYB561D1 RNF32-DT RAB5A TYW2 CHMP4A RAD9A LOC554206 DOC2A TRAPPC4 SULT2B1 ROM1
H2BC17 ASF1B LOC100288798 PSMC2 DPM3 FOXP3 TMEM138 ATP5F1EP2 PEX39 SWSAP1 PSMB4 MCTS1 RPL7A NME1-NME2 HNRNPAB ERVK3-1 PSMD9 TAF1A-AS1 ZP3 MYL6 TXNDC17 TFAP2C MRPL49 TRIAP1 SPAG7
TRMT2B UQCRQ SBDSP1 HAUS8 COX5B RAMAC GREB1 DLG5-AS1 LSM10 PRICKLE2 HNRNPC PCAT6 C3orf49 LINC00847 CENPS POP7 GEMIN2 SNORA67 PTCD1 LSM3 CYB561 JPT1 INO80E DOLK SUCLG1
STX8 MTIF3 SH3BP5 TMED3 EIF5AL1 HACL2 ZNF593 MRPL27 OST4 ZNF32 NVL LAMTOR5 SGF29 DHRS7B DCAF13P3 PPP1R3D MPHOSPH10 C17orf58 AMZ2 RIDA ALKBH1 LLPH FAM185A MTLN CIMIP2A
SPIN2B HSD17B10 WDR83OS MRPL28 PCBD2 NGDN SPTSSA SAP30BP TOP1 EPS15L1 TSPOAP1-AS1 BANF1 LOC374443 TBC1D30 CRABP2 SPATA2 DHRS4-AS1 PSMC6 MGAT4A DPH1 H2BC21 MYG1 PDE8A SETD3 RPL24
RRP7BP SERTAD3 AP3S2 ENSA TSEN34 FIS1 DHODH PA2G4P4 RMDN1 ABHD11 ABITRAM MSRB1 BOLA3 UPK2 SLC66A3 MED18 HIGD2A GLRX5 URB1-DT JTB PRXL2A PRMT5-AS1 VPS33B ABAT MKS1
MRPL11 SPICE1 DDX49 TARBP2 LYPD3 CCDC59 MRPL9 H2BC13 HEATR4 PIAS3 SNORA7A SNORA50C PRKACA SNRPG SEC13 NUDT2 SRR LAMTOR4 DNAJC27-AS1 CNIH1 SAP18 EBP F12 ISOC1 PSMB6
UBE2A COIL GSTO2 TRIM45 KANSL1L DHRS2 COPE DBIL5P PHF23 MLYCD IMP4 KRT10 RNF114 ZNF138 ZFAND2A DCTPP1 FTSJ3 SELENOW FAM86EP UQCC3 PRORP TSFM ATP6V0E1 IFT22 RNF208
PTGR2 FAM32A HYPK TRPT1 MRM3 HARS2 CGRRF1 MORF4L2 MRPS16 GPD1L LAGE3 HCG25 COG4 CGREF1 VAMP8 HMGN1 MRPS25 GALNT6 ZNF433 NINJ1 CADPS2 NDUFAB1 ECI1 OTUB1 LCMT1
LOC400099 RAB8A ATXN7 PSMD7 GEMIN6 MIR4737 BCDIN3D EMP2 YIPF2 FXYD3 ZFAS1 H2BC20P C2orf81 METRN COX6B1 DHRS1 MRPL38 ATP5PD NUDT17 C8orf76 PEX11B ARRDC1 LENG1 ARPP19 PPCDC
PRR11 METRNL GDPD3 SPATA17 MYL12B PTPMT1 ST20 ATMIN GAS5-AS1 HILPDA WDR83 TNK1 C10orf95-AS1 GABARAPL2 RRP15 EMG1 COX17 MSRB2 ZNF695 FMC1 TSLIG2 VMO1 STX16 ZNF14 CRLF1
LOC100507316 S100A11 ST20-MTHFS STX16-NPEPL1 ITGB1BP1 PSMD6-AS2 RBM8A HMCES OXA1L JAGN1 RABGGTA MRI1 ATP6V1G1 SEC61B TM7SF2 DPM1 ARPC4 TCEAL1 CIAO3 LOC100288846 ARMC10 PSMG3 STXBP3 TRAPPC6B MRPL52
IFITM10 C1orf35 PIERCE1 GLIDR CDC42SE1 EEF2KMT DYNLT2B RPS7 GSKIP MRPL16 PPIL3 LMTK3 MTRES1 EEF1AKMT1 ANAPC15 PAQR4 AP1M2 KREMEN2 MCRIP2 EIF1AD ZNF564 SRP54 SLC29A3 EMC4 DDX27
ATP5IF1 YY1 DUS2 FKBP3 DNLZ SLC35D4 LOC648771 TBK1 PPDPF LINC01003 ARMCX6 PHKG2 FAM120AOS NOL11 H2AC7 ESRRA NUBP2 GSTM3 SMIM14 INTS2 TEDC1 TMEM187 KGD4 H3-3B RBM34
PCGF1 PRELID1 CNPPD1 FAM174B STUB1 GID8 COX7B MESD SMUG1 NIT2 HYKK FP6628 ZBTB42 CFDP1 SYTL2 PNPO AP1S1 POP4 EXOC3-AS1 ATP5F1C FBXW9 TM9SF1 DGUOK THUMPD3-AS1 RRN3
YBX2 PSMD14 RIOX1 CENPS-CORT TST TMEM203 TIMCC LOC100506286 SLC5A6 EID1 IMP3 BTBD6 ATP6V0D1 DNAAF2 ZNG1F METTL18 SLC35B1 MRM2 MOAP1 TPSG1 RND1 TATDN1 CYSRT1 LOC100652972 KARS1
TSTD3P REEP5 PIN4 C9orf78 PGBD2 NTPCR RAB25 DARS2 SCFD1 RPL39 TECR ZNF217 POLR2K C2orf15 PPCS GABPB2 PEDS1 RAB26 NKAP SLC39A6 MIR3064 MAPK6 DRG2 CIAO1 DYNLL2
MIR4435-2HG PPP4R1L H2BC12 NHERF1 H2AC13 KRT80 USP8 MIR4647 PPP1R7 PSMA7 MPHOSPH6 RPL38 COQ2 LOC100287015 RPL9 GET3 TMEM191A GCSH GSEC RPS29 NOP10 TAF9B DNASE2 NCBP2AS2 CREB3L4
AP4S1 NIFK-AS1 KCTD13 SDHAF2 ZNF823 H2BC11 POMT1 HOMEZ TIMM8B ZNF670-ZNF695 TMA7 ULBP1 GEMIN7 GTF3A AQP3 PPP1R35 TINCR EIF4A1 C19orf73 RPL35 MTHFS AP1G1 AMZ1 MKKS AURKAIP1
MRPL24 ALDH3B2 TFPT VPS9D1-AS1 AMPD1 COA4 MPV17L2 METTL26 PGAM5 MIS12 PDCL3 ITGAE H3C4 MRPS33 KIN C2orf76 WDR20 NDUFB3 TSPAN15 MED7 PIGC VPS45 GALNS MIR4653 ADCK1
CORO1B PMM2 CMYA5 SNRNP35 TIMM10 DHRS4L2 PREX1 RTL8B H2BC8 DDX28 PPM1G ISOC2 NDUFAF6 SMIM5 CRIP2 CACYBP HAGHL CLTC ZNF627 RPP25L NDUFB4 FAM217B ATP5MC2 RRP36 MPV17
PTGDR2 FAHD1 FKBP2 NTAQ1 LOC148413 KRTCAP2 RPS25 GATD3 GIN1 KCNK6 ZNF680 FOXRED2 EIF2B4 SYNE4 JMJD8 NMB PRKRIP1 CHURC1 ZC3H8 PSMA6 ZFP1 MRPL50 GIPC1 SUMO1 NABP2
COX7C PDE6D RPP21 TSLIG1 E2F6 LSMEM1 NDUFA3 SMIM26 PPP2R2D CLTB TAF3 PSMC3 LOC100130547 LOC100506411 LRTOMT SLC25A11 DAD1 SPOPL ST6GALNAC2 PPP1CA RDH11 PSMD4 ADK BUD23 SPR
SEPHS2 DNAAF1 SYAP1 ARV1 SHBG OARD1 BAMBI LOC100630918 ANKRD34A TVP23A GOLGA5 TUBA1C RNASEH2A GAN SF3B4 RNF113A CHCHD5 ICMT-DT SERF2-C15ORF63 ZDHHC24 DTD2 DDX6 MRPL46 SARNP FAM177A1
PIPSL TMEM60 SLC11A1 YPEL3 MRPL54 TSPAN31 ZHX1-C8orf76 SHPK TYW5 TRPV1 TOB1-AS1 LINC01011 ARPIN-AP3S2 DHRS4L1 TTC9C POLE2 IQANK1 MAN1B1-DT PERM1 ODF2 GADD45GIP1 MAPK3 ELMOD3 CFAP206 PSME2
SNX11 LOC100506476 ST20-AS1 BAD RPL26 HARS1 WDR77 ASB6 KIAA0513 ATIC BDH1 XBP1 CCDC81 KIF22 MIR4721 INO80B-WBP1 CYBA DNAJC22 SLX1A LOC124685 RUSC1-AS1 HDAC11 IGSF3 LINC00674 DNASE1
ZNF101 SNRPC RNF139 DHX40 TMEM134 HSDL1 GPATCH2 C3orf38 SNORD65 TMEM256 H2AC11 EIF3D SRRM2-AS1 CERS2 SLC25A15 PQBP1 SLC30A3 HPCA PNKD POTEKP TNFRSF12A NDUFS5 NSMCE2 TOB1 UBE2T
NDUFB9 TPD52L1 S100A16 TTC8 ZNF44 CNFN SNRPA ARF5 RPL36A-HNRNPH2 TMEM186 VPS72 PRPF38B TERF2IP BORCS8 ZMAT2 DRC12 COA6 SENP3-EIF4A1 TMED1 CALM1 SF3B6 RAB1A ZFP90 CCDC22 NPDC1
NUFIP1 SERHL TAF7 UBL3 BPNT1 BLOC1S3 RPPH1 AIFM1 CDKN3 ZWINT POLE4 POLE3 OXLD1 RPS14 ZNF254 PODNL1 ORMDL2 MIR4720 UPF3B ZNF669 MRPL35 THUMPD3 BCL2L2-PABPN1 POP5 MRPS7
HEBP2 CIB1 ATG101 ACHE AP4M1 NT5C1B-RDH14 SEM1 RMI2 CA12 ZNF721 NUDT5 RAD54B STEEP1 PDAP1 ANAPC16 RBM45 GRB2 RRM2 PDSS1 ZFYVE19 RNU2-1 UQCR10 CLDND2 MT-TE NAA10
ZNF232 MRGBP SMIM22 MIR4658 RNU2-2 STAP2 GRHL1 TRA2A SAMD15 PRDM12 DNAJC9 ADI1 CCNK DCTN3 LOC100505932 MRPL19 MYL12A IRX5 TIMM17B RPS18 CHCHD4 LYSMD2 RTRAF TMSB4X EDARADD
CHRNA3 SETD9 GGCT RPS15A ALOXE3 EAF1 CHCHD2 MRPL20 TRIM11 HID1 SNORA68 GGPS1 SSR4 AFG3L1P MEPCE DHTKD1 SLC35A1 SNX22 TGFB3 KCTD3 GJD3 MRPL21 PPP4R3A TIGD7 PURA
FBXO36 VHL RPP40 ALKBH2 DHPS TRPS1 PABPN1 POLR2C KANSL2 TOLLIP-DT ELP2 COMTD1 TTLL13 LOC100630923 ATP6V0B ANP32B SYCE2 TEX14 HPDL ENDOV UBL7-DT CENPBD1P PRR14 GCH1 CLK3
DICER1-AS1 SSBP1 ATP5MK CLCC1 TSLIG3C SLC7A2 NRN1L MRPL10 C2orf69 PPP6C DUS4L SLC12A9 ZNF253 SHMT1 TM2D3 CLDN7 MCUB KRT18 VPS37C SYNGR2 MTERF4 CD58 BBLN MRPS28 PSMD10
ABCC11 HSPB1 PDRG1 CASKIN2 CDKL3 MED13 WBP1 TRIR BLVRB COPS6 POC5 SDHAF1 SDSL BCDIN3D-AS1 LOC100131347 SLC25A14 ZNF511 ALG8 FAM241A NMNAT1 ZNF563 ZBTB46 SGO1 ELL3 GUK1
ZNF174 RHPN1-AS1 LOC100128361 DNAJC17 EML3 ZNF774 PPP1R14B CCZ1B NGRN CSKMT PSENEN BID SLC16A6 HDDC3 SOAT2 LOC100272217 TPRKB PREB BBOF1 ATP2A3 NIFK MARCHF5 PSMA3 WDR97 USP3-AS1
RPUSD3 PA2G4 PRPF6 AAMP SETMAR NXT1 TMEM79 CROT NUDT9 TMEM254-AS1 MIR4761 RPL26L1 EIF2S1 ARMC7 LOC643072 GSE1 SRP9 CTSD IDNK OSR2 AAGAB POLR2I LCTL GNAI3 GNPNAT1
KNDC1 ZNF442 EFNA4 RAB4A AP2S1 PIP4K2C USP10 PAF1 RPS6KB2 SLC4A8 SNRNP27 PSMG3-AS1 THADA TIMM22 NAA38 PPT1 IRF3 ALG10 MATK ZNF497 SUOX LOC283335 FANK1 NOL10 ATP6V1F
CRNKL1 LOC100507501 WDR74 ECE2 HOMER2 STX6 PRPF3 DUSP11 MOCS3 PPP2R5E GPHRA VIPAS39 SUSD2 H2AZ1 NOMO3 ZNF487 PCMT1 PMPCB VESTAR H2AC6 MIR9-3HG FBXL16 DIABLO IER3 NDUFB7
EOLA1 ZFAND2B H3C2 FAM241B ZBTB8A SLC25A38 AMMECR1 MARK3 MEA1 MRPL12 DNAJB1 TOX4 MED12L EMC7 CPT2 ESRP2 ATP23 KHK UBB ETNK2 ATOSA PEX13 ODR4 BRMS1 INAFM1
SNORA10 MIR1282 MOCS2 TIGD1 SERF2 GALK1 DNALI1 ZGLP1 GABARAP LIPT1 GRPEL1 TRMT10C TTC39A ANXA7 LCMT2 COG7 RNF103 MORN2 DOLPP1 DNAJC30 ZNF594 GABPB1-AS1 H2BC15 DNAJC1 NDUFAF2
PKIB ZNF85 H3-5 H3P6 SPRYD3 RSPH1 BTF3L4 SPG21 SEPHS1 TGM1 NAAA C12orf57 G6PD LY6E TOMM20L LOC100505771 ERCC6L2-AS1 BLOC1S1 KICS2 MEIG1 RPL23A SPACDR MED9 SLC39A1 BSCL2
BCS1L ZNF675 TADA3 MAPK9 PHPT1 PRPH IGFBP2 NANS TRAPPC14 RHOV ZNF91 DTWD1 AIF1L ARPC3 ELAPOR1 DPM2 TMEM243 C16orf46 SLX1A-SULT1A3 OAZ3 HEXA-AS1 TAF13 MYO5C PDCD2 GFOD2
ZNF768 CACNA1H SF3B3 UFSP1 RWDD2B GRHL3 FKBP4 CACNB3 HPX TOR3A LACTB ZFP36L2 CYP27B1 COX7A2 MIX23 WWP1 ZCCHC9 DPH3 PTGES3 SMDT1 UBL5 CELSR2 NAA20 SMKR1 TMED10
COQ5 WAC-AS1 COX7A2L SCAMP5 PPP1R27 PTPA METTL5 RDH14 CAMK2N1 LINC01547 ABRACL ZNF726 DERL1 BLOC1S1-RDH5 TMEM150A KNOP1 RPS27L BAG1 PTPRG-AS1 PHB1 GREP1 OXSM TMEM216 SOS1-IT1 DYNLL1
EOLA2 RAP1A MRPL51 PLPP6 RPP30 YTHDF1 TMEM167B PPIB TESMIN ZRSR2 LSM2 EBAG9 RHBDD2 MTMR4 MRPL2 SAPCD2 C10orf95 ATPAF2 ACYP1 EXOSC1 ENOPH1 SUMO3 RAB21 IDH2 ZNF778
LGALS8 NUDT12 ZMYND19 ZNF396 PFN1 CCDC47 ARPC4-TTLL3 WDR59 ELOB ANAPC13 SH3BGR MOB4 CDC37 GNL3L GPD2 PISD C1QBP ESPN RINT1 CBR3-AS1 PXMP4 CRCP CISH CLN3 KLB
PAGR1 IFRD1 TSPAN13 BAZ1A BMERB1 ZNF239 MTERF1 MAPKAPK2 ZNF75D CCT4 IPO4 ADSS1 STMP1 MIR1244-1 RPS8 GLUD2 DNASE1L2 SELENOS HAX1 A1BG-AS1 NDUFA12 ZBTB9 LOC100289361 FUT8-AS1 RPL12
PLEKHH2 EMILIN3

Low expression (55):
MED1, USP30-AS1, AP2B1, RNF185, AP2A2, SIK2, AGPS, GTPBP1, HPS4, YEATS2, MIR4687, NEURL2, VPS13A-AS1, MAP1S, C3orf18, ASXL1, ZNRF2P1, PDZD8, KANSL1, MIR1306, PPTC7, BTN3A1, BTN3A3, PIP4K2B, APLF,
ATP2A2, GARRE1, NUP42, SIK3, CCDC39, RBL2, NUDCD3, TLN1, DIS3L2, IPO9, WASHC2C, RTCA-AS1, TTC33, CAVIN4, SUZ12, STIM1, ANKRD13A, DHX8, POM121, KCNAB1, ELAC1, LOC100128105, LOC100287944, MYLK4, BACH1,
TRIM38, MIR4743, ATM, ATP13A3, LOC100506124

Gene set: KPL-1
